Organism: Homo sapiens
Source: Harmonizome dataset CTD Gene-Disease Associations
Set type: disease
Association: gene-disease associations by manual literature curation
Measurement: association by literature curation

Genes (61):
KCNH2, CASP3, CYP3A4, SLC22A2, NUPR1, ASAH1, TAGLN, ABCB1, HPN, WIPI1, CYP2D6, FNDC4, SLC2A3, CAT, CXCL8, LSS, DEPP1, SERPINA3, TNF, NR0B2, BCL2, FABP1, GDPD3, INHBE, FOS,
CYP2C9, RELA, CASP7, VEGFA, MAPK3, BAX, MAPK1, IL6, SCD, ASNS, SLC6A2, AP1S1, HTR2C, BCL2L1, SLC22A1, GSTP1, NR1I2, PHYH, CYP1A2, CASP9, ALDH1A1, EGR1, FAS, CASP8, ADRB1,
DRD2, NPY, DRD1, ATF3, HCN4, BDNF, HMGCS1, CCND1, NFKB1, PLCG1, TNFRSF10B

Gene list: Bundle-Branch Block
Block of conduction of electrical impulses along the Bundle of His or along one of its bundle branches. (Human Phenotype Ontology, HP_0011710)
Link: http://ctdbase.org/detail.go?type=disease&acc=MESH:D002037
